Phenotype: muscle cell of abdominal 2 ventral oblique muscle 4
Species: Drosophila melanogaster
Database: FlyBase phenotype annotations (phenotypic class, or the anatomical structure affected)
Description: Any muscle cell (FBbt:00005074) that is part of some abdominal 2 ventral oblique muscle 4 (FBbt:00058523).
Identifier: FBbt:00000705
Synonyms: A2 VO4 cell
Parent terms: is a muscle cell of ventral oblique muscle 4; part of abdominal 2 ventral oblique muscle 4

Genes whose perturbation gives this phenotype (2):
- shakB (shaking B): shakB<2> PMID:10079511; shakB<11> PMID:10079511
- LanA (Laminin A): LanA<9-32> (embryonic stage) PMID:7781902
